# NCI-H2804

Organism: Homo sapiens
Source: Harmonizome dataset Klijn et al., Nat. Biotechnol., 2015 Cell Line Gene Expression Profiles
Set type: cell line
Association: gene-cell line associations by differential expression of gene across cell lines
Measurement: gene expression by RNA-seq

cell line derived from lung (Klijn et al., Nat. Biotechnol., 2015)

High expression (612):
ISCA1, TMEM240, USP40, HTR2B, SLC8B1, SDCCAG8, NEK7, ZNF641, RAB35, DOCK11, SLC35C1, KRT80, HEG1, SQSTM1, CEP170, SPACDR, HACD1, MTSS2, ZBTB41, TUT7, PTPN14, COA6, TSSC4, COBLL1, NFYB,
DNLZ, ORMDL1, DNAJC13, LOC654342, PPP1R26-AS1, ZNF618, TNPO1, SKP2, GNAQ, PAWR, ARPC5, TOR3A, XPO6, ARMC9, RAD18, OASL, SULT1A2, SPATS2, FGD6, ARMC10, EID3, MGARP, VPS53, AOPEP, PPP1R3F,
HPS5, ZBTB18, THBS2, NACC2, ARL9, MRPL28, AKT3, GPC1, STRN, AMOTL2, RITA1, SPTAN1, KCNH3, PWWP2A, LAMC1, STAM, OXTR, CEBPD, ZSWIM6, DNAJC25, C1S, STON1-GTF2A1L, DDR2, FBLIM1, COL5A2,
BAG2, FZD2, ARL5B, SNAP47, STON1, IDNK, NCK1, DGKD, BCO2, SULT1A1, GTF2H2, IFIT2, TAX1BP1, MPZL1, ANTXR1, MATN2, BDNF, LETM2, MUC12, GTF2H2C_2, HDGF, TIGD5, SHC1, C1QTNF6, RASAL2-AS1,
SERPINH1, ASH1L-AS1, TANC1, MDGA1, SYT15, LSM11, TLE4, LASP1, BDNF-AS, TMEM43, ILRUN, TMEM9, TSEN15, BFSP1, RDH10, TRIM78P, IER5L, TRIM68, SMAD6, ARL4D, STAU2, PPME1, CACYBP, ZDHHC1, HSPB1,
CD55, NAV3, RHOBTB3, SBF2-AS1, DNAAF8, HJURP, ZNF300, MRPL36, BAK1, PBX1, ZNF346, MTMR10, MEST, PRDX6, GLIS2, SLC71A1, IFI35, IRF7, LINC02878, FLYWCH1, RBAKDN, DECR2, VPS37A, C1orf198, DNAJB13,
PSMB9, PTP4A3, LOC100129781, KCTD9, LY6E, CD276, MAP3K14-AS1, ZNF467, TPM3, SLC35F6, PARP10, MBNL2, LOC389831, KANSL1-AS1, H19, MEIS2, KIRREL1, FPGS, THAP4, CDK7, ZNF622, RPL26L1, TCTN1, SPEG, TTC13,
C1R, DCST2, TXNRD1, SUPV3L1, METRNL, AXIN1, CYB5R2, TCEA3, MAML1, TRIM5, GJC2, RHBDD2, EGLN1, BGLAP, PLCXD1, MFF, PSMB8, GTF2H1, RAB29, AMER1, TAP1, PRKCI, LOC100506674, SF3B4, MPG,
LOC100268168, KNDC1, FGF18, TRIM21, DCST1, NPEPL1, GSEC, KDM6A, MRPL55, PPP1R12A, C1orf35, ANKFY1, BCAR1, RILPL1, KIF18A, MTLN, PRDM4, MED20, C5orf15, ARHGAP17, EOLA2, MAP3K14, IFIT3, CIDECP1, GALNT2,
SFT2D2, NPR3, FANCB, SSPOP, AFAP1, CKAP4, TAF1A, AMOT, RTTN, ERCC3, ABCC1, HSPA1L, ADGRA2, MIR555, ANO6, RUFY1, SRP19, TCEA1, BANP, GSR, RIC8A, TSC22D4, FBXL13, CDK9, NUDT18,
RASL11A, FH, SLC15A3, CLIP1, FBXL18, RFESD, MIR3610, ARRDC1-AS1, MED10, FAM20B, TMEM250, NDUFS6, ADGRG2, SPATA9, LOC100505666, HDIP1, POGK, ARHGAP18, FBXW11, PACS1, TBC1D13, IKBKG, RBCK1, HYI, EMC3-AS1,
PSMB7, RPS6KC1, DUSP12, EPB41L5, PLCB2, FICD, SH3BP5, GPATCH2, PGAM5, LOC100506518, ADPRHL1, MTDH, SPACA9, SAMD11, NUMBL, GRK5, NPR1, NTMT1, GPSM1, NSUN3, DRC8, GORAB, AQP1, NCS1, NME3,
VTN, TPD52L1, ATF7IP, TMEM14B, RIT1, LMNA, DNAJA3, PSMB6, MTX1, EMC6, DIPK2A, TNXB, PLXNA2, NUAK2, DEAF1, PELO, FKBP9, HS1BP3, SLC25A22, IFT54, RGS20, UBFD1, LRRC17, COL4A2, OAS3,
SIRT7, DHX58, PGBD3, GABPB1, ASH2L, PTCD2, PEA15, RNF20, RTN4, WNT3, EXO1, CATSPER3, TLCD2, DHX8, BROX, TPRA1, IQGAP1, SFXN1, TREX2, ZBTB20, GRINA, TTC1, LOXL2, TRIM38, DRC2,
PALM, OBSCN, MAFG, HSPA1B, LEMD2, ZNF282, LIMS2, PUS1, UBN1, CKS1B, PLEKHA8P1, MTRR, MMRN2, HEBP1, ADCY7, SRC, KMT5A, SMG1P3, SLC12A8, ASIC3, GTF2IRD1, PIERCE1, LIMA1, RABL2A, RMDN3,
NIBAN2, MR1, RASGRP1, GLRX, PI4KB, SKP1P2, ZNF746, OAS2, UGGT1, TRIM16L, ZNF213-AS1, TBC1D12, LIMCH1, RPL32P3, LOC100294362, TTI2, PACC1, DOK4, CNIH4, DRAM1, ANKRD36BP1, LOC100128077, COQ5, LOC100507156, PSMB8-AS1,
HSPA1A, DNAJB4, SLC6A16, PTDSS1, SLC30A5, GBE1, C2CD3, FKTN, PPP1R26, MIR4775, SPARC, SRP9, BLVRB, PTGR1, MX1, PARP14, CNP, OVCA2, PPP2CB, TP53TG5, RBBP5, ISG15, DTL, URM1, DAB2,
GBP1, IL20RB, CFAP73, UBE2L6, TRPV4, RAB5IF, RFLNB, MORF4L2-AS1, ZHX1-C8orf76, DNAH10, ZNF319, SNHG19, NOMO2, TRPV1, BMPR1A, IQCK, WNT2B, SERPINB9, POLR3D, RNASEL, MSX1, NME4, ARHGEF4, RGL1, RNF40,
ARHGEF10, GLS, ADAT1, AMMECR1, NOL4L, TRUB2, UNKL, FSAF1, COPZ1, DHFR, SPTLC1, SRF, MELTF-AS1, WHAMMP3, AIFM2, SYNM, PTGER4, CFAP57, PSMG4, KCMF1, SHISA4, GPR179, CRIM1, ERI1, RFC5,
EFHD2, LURAP1L, ZNF768, CBX4, AKAP17A, POLR3E, FAM120AOS, PNMA2, ZNHIT1, BTG3, LINC00630, YWHAG, PPP1R15B, FSCN2, TGIF2-RAB5IF, TMEM14C, PCGF1, COG4, GATB, GLE1, DNAJC25-GNG10, LOC654841, SDSL, HAPSTR1, HLA-C,
SP140L, ASPM, ABL2, RASGRF1, AK8, PTPN1, LOC100507071, PROSER2, SLC25A32, FGD1, PFDN2, TRIM56, MRPS30, HSD17B14, RBP5, GATA2, NUDCD1, TYSND1, DZIP1L, C1QL4, GTF2E2, JDP2, GALNT10, ARL8A, THUMPD3-AS1,
ABLIM2, PFN1, PMF1-BGLAP, DNAJC27-AS1, LINC01278, HRH1, TXN, BYSL, C1orf21, RILP, ACBD3, CFAP45, MZT2B, LRP1, EEF1D, TNFRSF6B, MSANTD3, RNF166, POC5, DDIT3, RAB20, TRIM11, MAF1, SRXN1, DDX54,
DPM3, PIPSL, NT5C3A, GPATCH3, ARHGAP23, HS6ST1, CXorf38, ADGRG6, DCTN4, MRPS14, RCC1L, PLXND1, SLC25A37, C8orf76, ACTA2, MSRA, TFG, PCBD2, B4GALNT4, SNRPC, CDC26, NXN, ZBTB32, YEATS2, MRPL24,
IFIT1, SNAPIN, PIP5K1A, ASAP1, AMDHD2, AARS1, TRIM34, CCDC127, MITD1, GUK1, METTL21A, GFER, BRF2, TMEM88, RFK, NDUFS4, DTX3L, SLC12A7, CTU2, HLA-A, PROSER2-AS1, SBSPON, CANX, MAPK9, RAB11FIP3,
DHX37, CHFR, CFAP119, PANX2, BMP2K, RASL10B, SNHG9, ZC3H3, FGF2, CENPL, JAKMIP3, ENAH

Low expression (853):
MARCHF9, ELMOD2, ETV2, C10orf88, SETD2, SLC4A5, ZNF252P, FGFBP3, NF2, LOC729737, TMED10P1, BCAP29, TTC3, LINC01128, MTHFD2, PLCD1, GNL1, SLC2A12, H2AC20, ANKRD36B, CDC50A, ADCY10P1, DMAC2L, C17orf100, PEX1,
KCNAB3, ARID3B, GTPBP8, DCAF11, GPBP1L1, SLC30A9, FAM167B, SETD3, L2HGDH, LOC729088, SLK, NKIRAS1, TNPO3, GOLGA6L5P, IFNAR1, TECPR2, USP16, ALDH6A1, AHCYL2, DHPS, ATG4C, FIBP, METTL14, PHF7, NAGA,
ANKRD36, WDR91, AMIGO1, LOC728323, AREL1, SNX14, TRAK1, CCDC61, TMEM145, SEC16B, FAM162A, ZNF784, NT5C3B, FOXN3-AS1, ZNF581, ZSCAN5B, C2orf15, GSKIP, MIR4695, MKRN1, BMI1, ANKRD36C, COMMD3-BMI1, THYN1, PEX7,
TSGA10, PIGF, PRKAR2A-AS1, PSTK, PI4KAP1, TMEM231, PGAP1, ZNF235, SKIDA1, ESYT1, SERAC1, LOC100506114, ZSCAN5A, PRDM1, GCGR, NETO2, CTR9, ATP6V0A2, NR6A1, AKAP3, LARP7, TGFBR3L, MIR4793, SPTBN4, LYRM2,
WDR48, EML2, CGRRF1, CYB5R4, TOB2P1, IKZF5, C22orf15, RSBN1, MRPS33, GPAM, ACER2, RAG1, RUMY2, RSPH4A, GID4, CCNK, LOC100506411, LOC285074, ESCO1, RDH11, SRP54, PIGM, ZNF439, CAT, MMD,
LOC284023, MTMR9LP, RPS15AP10, PAPSS1, AGO4, RABGAP1L, ZDHHC6, RAD51B, COL9A2, BCKDHB, UBE2Q2, EID2, LDLRAD1, TPI1P2, TSGA13, OGA, ZMYM2, CCDC134, BRAF, AGL, TNFSF12-TNFSF13, DENND11, EEF2K, FAM135A, LRFN3,
POLR2I, TAS2R5, LINC00342, APEH, KIAA0586, TXNDC16, FBXO34, ALDH4A1, RAB3A, TUT4, TDP1, SAMD10, RAB33B, MBIP, KHNYN, STN1, ANKRD12, C6orf163, DNAJC16, ZNF823, KCNIP2, E2F8, PRR34, PWP2, ASL,
MAST1, SNORA33, WDR20, FBXO10, ARL3, EMILIN1, PLPPR2, ATL1, LRBA, IPMK, RPL23AP82, FRYL, LYG2, SPATA6L, RMRP, PGBD1, LOC100506804, TMEM238, LOC100507002, TRAPPC8, MT1F, MAPKAPK3, ZNF518A, LINC02901, ACVR2B-AS1,
PPP2R5C, PHF6, ZNF624, ABHD8, DHRS2, TMED10, LINC01530, CAPNS1, SLC26A6, MAP4K5, TECR, PRORP, PROX2, MOSPD3, SLC35E1, DORIP1, SOCS4, TEX2, BORCS6, BRWD1, ARLN, TRAPPC1, ZNF69, GBA2, CCDC171,
LCOR, SLIT1, APOBEC2, VWA1, LIPT1, CASTOR3P, PLAG1, TOMM20L, LOC145783, MORN3, RTN2, BOLA2B, DNAJC28, EMC10, ZNF664, GARIN5A, RABGGTA, DLST, PIGH, HEATR5B, ZSCAN9, CYB5A, ZNF233, DCAF5, TRAPPC10,
MYBPC2, PSMG2, FRAT2, FBXL4, PER2, BBOF1, SESN1, CELSR3, PCYOX1, R3HCC1L, HMG20B, MMS19, ICMT-DT, SLC2A11, ADAT2, ABHD14A, AS3MT, ANXA9, KLB, SMIM7, RAB6A, WASH3P, SLC27A5, JPH4, PSMG1,
FIG4, RTKN, SPTSSA, NEU3, PRR34-AS1, NFATC4, SLC35D4, SLC26A4, ZNF252P-AS1, GSTZ1, MST1, HACL1, VTI1A, ZNF800, CRAMP1, ZNF146, DZANK1, MIR4720, ZNF780A, PGPEP1, ZNF284, SPECC1L, CHCHD10, ARF5, INKA2,
LHB, TMEM168, FBXO48, TWSG1, PDK2, ARMH3, PPP4R1L, ZNF57, IL10RB-DT, ARG2, NRDE2, ASB13, EIF2B2, LINC00674, LIPE, TEX9, LOC100132287, CA11, RDH12, LOC642441, TARS3, ABCD3, ZNF608, ZNF10, EXD2,
NFYA, CAMKMT, MINDY3, SNORD50A, HMGA1P8, FOXO3B, FUT2BP, C1QTNF3, AMPD3, EPN1, TMEM50B, TMEM150A, PLEKHH1, SUSD6, GATM, SON, LUC7L2, LIN52, ZNF783, ERG28, PAXBP1-AS1, CEP192, TOR1AIP1, CENPC, ERO1A,
ZNF699, MFSD8, SLC29A2, RALBP1, BCAS3, CCNC, SEMA7A, NEMF, PDK3, CISD1, CEP162, PGM2L1, FUCA1, HIF1AN, ZNF77, EBLN3P, PIGO, SNORA20, ZNF444, TRAPPC6B, HEBP2, GABPA, OTUB2, SHBG, PRDM2,
QARS, WEE2-AS1, SLC68A1, BAG5, PPM1N, MIR9-3HG, HAUS3, ADD3, PTBP3, BDH1, PNRC2, LYSMD4, SGK3, FKBP1B, PRMT9, RNF123, SLC37A3, PEX3, DOP1A, ZNF554, SEC22C, PLIN2, STYX, LOC100294145, LRRC28,
CCDC18, HBS1L, GUF1, DIXDC1, ARF6, ACP2, KAT5, ZNF763, AP5M1, RNF38, ZNF700, HDAC6, TBPL1, PKDREJ, U2AF2, DLG2, RNF43, EIF2B5, CTH, ACBD7, HMGN1, SNX15, C3orf18, CORO6, DDHD1,
LAGE3, CMTM6, C14orf93, MAPK1, AIP, ZNF211, LCORL, LTA4H, MRPL34, ATG5, LSS, PLPP6, SNORA26, SAMD13, CNOT3, CGN, PDCD6IP, SGO2, ZNG1E, CNNM2, LINC00294, MSMP, ROCK1, LOC730257, PPP1R13B,
TNFSF12, FKBP5, GGT7, GPR19, SLC35A1, LOC100506459, POLE2, ESR2, ISCA2, ZNF638-IT1, HDAC1, LOC100507462, UBN2, TNFSF13, PREP, ACKR2, OCIAD1, ADD3-AS1, LOC100506985, VPS26C, NAPG, ATP5PF, APPL1, CNTRL, STK17B,
MYPOP, TP53INP1, TMEM169, ENTPD1-AS1, CLASP2, WDR35, ARMC8, GEMIN2P2, RCAN3, TEP1, FHIP1B, LOC100288846, ACADSB, RASA2, SFI1, MINDY1, ZNF555, ZNF799, MIB1, CCNG2, ZMYM6, STRN3, ZNF565, MAPK1IP1L, HLTF,
ACAD8, VIPR1, KLHDC2, YLPM1, RNF141, GSN, KYAT3, LOC148709, TBC1D32, ATP5PO, ZFYVE26, CNTROB, SELENOK, PGCKA1, GOLGA7B, BMS1P20, NT5DC1, PLEKHA8, HOMEZ, BRME1, NIN, PNKP, RNF32-DT, ZNF836, PPP1R2B,
MRPL43, PLA2G12A, ZNF792, CGREF1, PDE8A, RBM28, FCGBP, NUP54, NFXL1, TULP4, INTS12, TMEM191A, PAPOLA, LOC100506127, STEAP1, PPP1R36, NUDT9, LRRC74BNL, SNORA71E, PRR5L, MRPL39, PAFAH1B3, ZNF440, SOS2, MGA,
G2E3, PRCP, ADK, GHDC, LRIG2, KCNIP2-AS1, NYNRIN, SLC2A4, PDHB, HDHD3, PHOSPHO2, DIS3, KLHL7, ACVR2B, SYTL3, CC2D2B, TRAF3IP3, CEP135, ARHGAP5-AS1, RBM25, ZNF571, SRSF8, BORCS7, NUMB, SKOR1,
DGKE, SSBP1, RUFY3, CNIH1, WDR89, XKR8, THAP6, RTKN2, BORCS7-ASMT, AKAP9, KPNA5, EIF5B, INSIG2, NKAPP1, TMCO6, GOT1, APH1B, PADI2, RAB37, CAMK2N2, ABHD5, TMX1, OSBPL1A, UBE2E1, ANKS1A,
CD164, PLD3, MGST2, RELL1, MAP3K9, DCPH1, CCDC120, CEPT1, GRIK1, ESPN, MARCHF8, TIGD4, SMC1B, LARGE2, LOC100130746, YBX2, ZNF443, TMEM25, GRHL3, DDIAS, AP4B1-AS1, ZNF396, ABHD13, GM2A, ZNF653,
DUSP18, LOC100133331, UTP3, FANCM, ZNF33B, ZNF580, GIPR, SFR1, TMEM205, LOC100506286, PPP2R3C, AP4B1, PRKAR2A, DHRS13, CCDC62, AURKC, PM20D2, ALKBH2, MYORG, PHETA2, MAP3K5, MT-TS1, ZNF30, USP54, GPX2,
ZBTB25, ASB14, PSMA3-AS1, FZD3, GGA1, SYNJ1, SPRED2, RAB11B, PPP1R10, TRPV2, GAB1, NDUFB8, CEP68, RBBP8, RFX2, DLGAP5, DIPK1A, FAM76A, USF2, POMGNT2, ZNF589, NUP205, MEIOB, APEX1, ZNF561,
NUP50, STMP1, FBXO17, PPP1CA, AAAS, CLTCL1, FAAH, EXOC5, MYO9A, ABHD14A-ACY1, LTN1, LOC100507437, CCDC17, MIR4750, SKAP2, ZNF616, TAF1B, SMAP1, AZI2, GNE, STAG3, RPS6KA3, CEP83-DT, INPP1, MIR2110,
TYW1B, CCNI, SP4, YIPF1, LOC646021, MMP11, COMMD6, LOC100131373, ICAM3, LOC100507656, SPATA24, ARFGAP3, RGP1, H1-0, RPS6KA5, PRO0611, SORT1, KATNA1, ARHGEF39, RPL28, LYSET, SENP6, PARGP1, TCAIM, LGALS4,
AP1AR, TRIP11, HELQ, GALNT6, CCDC15, TCN2, SFXN2, ZC2HC1C, MINPP1, VPS50, GDAP2, PDS5A, DDTL, PLEKHF2, AMN, TRAF3IP2, SDHAF1, UBL7-DT, SLC17A7, CDKL5, BRD10, TTC21A, TMEM260, MT-TN, RWDD2A,
GMFB, ZNF780B, KLHL28, GLYCTK, DARS1, CITED1, DENND6A, UBE2G2, GATD3, MRFAP1L1, ZBTB42, MCM3AP-AS1, PI4KA, DEPDC4, CINP, DYNLL2, TINF2, APRG1, PORCN, PER3, ZNF292, MCM3AP, ENTPD3-AS1, OST4, SDR39U1,
DNAAF2, LOC390806, PCMTD2, TMEM121B, PRR14L, NOXRED1, SCARNA9, BTBD8, LINC01547, GAK, TOP6BL, LOC100129148, PIH1D1, RSPH3, RAB11B-AS1, ZNF774, UNC13B, LOC100134822, VASH1, CMBL, EML4, PPP4R3A, SMC3, PC, MREG,
TRMT5, UACA, DTX3, AMPD1, SUOX, MKLN1, SMIM8, CDC14A, MEGF8, ENDOD1, LOC100289097, COMMD3, GUSB, AKAP6, MACO1, CCNT2-AS1, ANGEL1, CASP8AP2, ZNF433, HIPK1, CYP2R1, ACTR1A, SOS1-IT1, YPEL1, TBCB,
RCOR2, PPP2R5E, ARFIP1, EXOG, TTC39A, CYREN, MAGIX, DDT, CDK5RAP3, ANKRD53, DENND2C, SH2D2A, NFE2, CLCN3, NME9, MGC15705, LZTFL1, RAVER2, GARNL3, THAP9, SMAP2, WDR83, RIPK4, SEC24B, CPT1B,
DNAH3, EXOC1, NCAPH
